receptivity
Homo sapiens, Harmonizome dataset GeneRIF Biological Term Annotations

Set type: biological term
Association: gene-biological term associations from literature-supported statements describing functions of genes
Measurement: association by literature curation

Genes (48):
ANG ANXA2 ANXA4 AQP2 BMPR2 CD82 CDH1 CEBPB CXADR ESR1 FUT4 HBEGF HIF1A IGFBP1 IGFBP7 IL10 IL11 IL1B IL1RN IL33 IL33R IL6 ITGA4 ITGA5 ITGA6
ITGAV ITGB1 ITGB3 KLF13 KLF9 LIF MAGEA11 MAOA MEIS1 MET MIR31 MUC1 NOTCH1 PAEP PCSK5 PGR PLXNB1 POSTN S100A11 SIRT1 SPP1 STAT3 STMN1
